Organism: Homo sapiens
Source: DSigDB
Evidence: ChEMBL activity

Targets (7):
- CYP1A2 (cytochrome P450 family 1 subfamily A member 2)
- CYP2C19 (cytochrome P450 family 2 subfamily C member 19)
- CYP2C9 (cytochrome P450 family 2 subfamily C member 9)
- CYP2D6 (cytochrome P450 family 2 subfamily D member 6 (gene/pseudogene))
- CYP3A4 (cytochrome P450 family 3 subfamily A member 4)
- HIF1A (hypoxia inducible factor 1 subunit alpha): Potency 1000.0 nM
- NFE2L2 (NFE2 like bZIP transcription factor 2): Potency 14.6 nM

Compound: beclomethasone
